KCNQ4 (Homo sapiens): relations recorded in MSigDB transcription factor motif sets

KCNQ4 has its expression controlled by CEBPA; CUX1; GATA4; GTF2A1; GTF2A2; GTF3A; IL10; IRF1; ITGAL; MAZ; MEIS1; MYOD1; MYOG; NF1; POU2F1; REPIN1; SP1; TCF3; TFAP2C; TFAP4; TFDP1; TGIF1.